Organism: Schizosaccharomyces pombe
Source: Gene Ontology annotations
Aspect: molecular function
Evidence codes: IBA biological aspect of ancestor; IEA electronic annotation

Genes annotated directly (2):
- arg82 (inositol polyphosphate kinase): enables, IBA; IEA
- kcs1 (inositol polyphosphate kinase): enables, IBA

GO term: inositol-1,4,5,6-tetrakisphosphate 3-kinase activity
Catalysis of the reaction: 1D-myo-inositol 1,4,5,6-tetrakisphosphate + ATP = 1D-myo-inositol 1,3,4,5,6-pentakisphosphate + ADP + H+.
Identifier: GO:0000824
Synonyms: inositol 1,4,5,6-tetrakisphosphate 3-kinase activity
Parent terms: is a inositol tetrakisphosphate kinase activity
